craniosynostosis-anal anomalies-porokeratosis syndrome
Homo sapiens, GenCC gene-disease validity submissions

Identifier: MONDO:0011287

Genes (1):
- RNU12 (RNA, U12 small nuclear): limited (autosomal recessive, G2P) PMID:27863452 PMID:34085356; strong (autosomal recessive, PanelApp Australia) PMID:27863452 PMID:34085356; supportive (autosomal recessive, Orphanet) PMID:34085356
